Relations of Homo sapiens METAP1 in curated interaction databases, through Pathway Commons

METAP1 interacts with ATG16L1 (BioGRID) [PMID 30196744]; BTF3 (BioGRID) [PMID 33961781]; BTF3L4 (BioGRID) [PMID 33961781]; CAMK2A (IntAct/BioGRID) [PMID 32707033]; CCL3L1 (BioGRID) [PMID 33961781]; CCL3L3 (BioGRID) [PMID 33961781]; CUL3 (BioGRID) [PMID 35563538]; DCPS (BioGRID) [PMID 29478914]; DISC1 (IntAct) [PMID 31413325]; DSCAM (IntAct) [PMID 35914814]; ESR1 (IntAct/BioGRID) [PMID 31527615]; EXOC3 (BioGRID) [PMID 26344197]; G3BP1 (BioGRID) [PMID 26777405]; GH2 (IntAct/BioGRID) [PMID 26186194, 28514442, 33961781]; GLRX3 (IntAct/BioGRID) [PMID 32296183]; HECW2 (BioGRID) [PMID 24163370]; HNRNPU (IntAct/BioGRID) [PMID 26496610]; HSPA1A (BioGRID) [PMID 32687490]; HSPA1B (BioGRID) [PMID 32687490]; HSPA7 (BioGRID) [PMID 32687490]; IBSP (BioGRID) [PMID 33961781]; IMMP2L (IntAct/BioGRID) [PMID 31617661]; INCA1 (IntAct/BioGRID) [PMID 32296183]; ITIH3 (BioGRID) [PMID 33961781]; KIF14 (BioGRID) [PMID 31586073].
METAP1 interacts with LRRK2 (IntAct) [PMID 31046837]; MAPK14 (IntAct/BioGRID) [PMID 32707033]; MEOX2 (BioGRID) [PMID 32296183]; MRPS12 (BioGRID) [PMID 33961781]; MYC (BioGRID) [PMID 36424410]; NAA40 (IntAct/BioGRID) [PMID 28514442, 33961781]; NBR1 (IntAct/BioGRID) [PMID 32296183]; NCBP3 (IntAct) [PMID 26382858]; NPPA (IntAct/BioGRID) [PMID 28514442, 33961781]; NR2C2 (BioGRID) [PMID 30463901]; NUPR1 (BioGRID) [PMID 32780723]; PLEKHG4 (IntAct/BioGRID) [PMID 32296183]; PLPPR2 (IntAct/BioGRID) [PMID 26186194, 28514442, 33961781]; PRKN (BioGRID) [PMID 35256949, 35509820]; RBM11 (IntAct) [PMID 35914814]; RBM42 (BioGRID) [PMID 26344197]; RSL1D1 (BioGRID) [PMID 33961781]; SMAD4 (BioGRID) [PMID 31932471]; SMAD9 (BIND/IntAct/BioGRID) [PMID 15231748]; SYTL4 (IntAct/BioGRID) [PMID 30021884]; TCL1A (BioGRID) [PMID 33961781]; TEX19 (BioGRID) [PMID 33961781]; TRIM25 (BioGRID) [PMID 29117863]; TRIM67 (BioGRID) [PMID 36215168]; ZMAT2 (BioGRID) [PMID 26344197].
METAP1 interacts with ZNG1A (IntAct/BioGRID) [PMID 17353931, 26186194, 28514442, 33961781]; ZNG1B (IntAct/BioGRID) [PMID 26186194, 28514442, 33961781]; ZRANB1 (IntAct/BioGRID) [PMID 32296183, 35944360].